steroid 21-monooxygenase activity
Bos taurus, Gene Ontology annotations

Catalysis of the reaction: A C(21) steroid + [reduced NADPH--hemoprotein reductase] + O2 = a 21-hydroxy-C(21)-steroid + [oxidized NADPH--hemoprotein reductase] + H2O.

Identifier: GO:0004509
Synonyms: steroid 21-hydroxylase activity
Parent terms: is a steroid hydroxylase activity; is a oxidoreductase activity, acting on paired donors, with incorporation or reduction of molecular oxygen, reduced flavin or flavoprotein as one donor, and incorporation of one atom of oxygen
Child terms with annotated genes: 17-hydroxyprogesterone 21-hydroxylase activity (1); progesterone 21-hydroxylase activity (1)
Aspect: molecular function
Evidence codes: IBA biological aspect of ancestor; IEA electronic annotation

Genes annotated directly (2):
- G3X6I9: enables, IEA; IBA
- CYP21A2 (cytochrome P450 family 21 subfamily A member 2): enables, IEA; IBA
